Organism: Homo sapiens
Source: Harmonizome dataset ENCODE Transcription Factor Targets (part 1 of 4)
Set type: transcription factor
Association: target gene-transcription factor associations by binding of transcription factor near transcription start site of gene
Measurement: transcription factor DNA-binding by ChIP-seq

Genes (10942):
A1BG, A1BG-AS1, A1CF, A2M, A2ML1, A4GALT, A4GNT, AA06, AAA1, AAAS, AACS, AADAC, AADACL2, AADACL3, AADACL4, AADAT, AAGAB, AAK1, AAMDC, AAMP, AANAT, AAR2, AARD, AARS1, AARS2,
AARSD1, AASDH, AASDHPPT, AASS, AATF, ABAT, ABCA1, ABCA11P, ABCA12, ABCA13, ABCA15P, ABCA17P, ABCA2, ABCA3, ABCA4, ABCA5, ABCA6, ABCA7, ABCA8, ABCA9, ABCB1, ABCB10, ABCB4, ABCB5, ABCB6,
ABCB7, ABCB8, ABCB9, ABCC1, ABCC10, ABCC11, ABCC12, ABCC13, ABCC2, ABCC3, ABCC4, ABCC5, ABCC8, ABCC9, ABCD1, ABCD2, ABCD3, ABCD4, ABCE1, ABCF2, ABCF3, ABCG1, ABCG2, ABCG4, ABCG5,
ABCG8, ABHD1, ABHD10, ABHD11, ABHD12, ABHD12B, ABHD13, ABHD14A, ABHD14A-ACY1, ABHD14B, ABHD15, ABHD16B, ABHD17A, ABHD17B, ABHD17C, ABHD18, ABHD2, ABHD3, ABHD4, ABHD5, ABHD6, ABHD8, ABI1, ABI2, ABI3,
ABI3BP, ABITRAM, ABL1, ABL2, ABLIM1, ABLIM2, ABLIM3, ABO, ABR, ABRA, ABRACL, ABRAXAS1, ABRAXAS2, ABT1, ABTB1, ABTB2, ABTB3, ACAA1, ACAA2, ACACA, ACACB, ACAD10, ACAD11, ACAD8, ACAD9,
ACADL, ACADM, ACADS, ACADSB, ACADVL, ACAN, ACAP1, ACAP2, ACAP3, ACAT1, ACAT2, ACBD3, ACBD4, ACBD5, ACBD6, ACBD7, ACCS, ACCSL, ACD, ACE, ACER1, ACER2, ACER3, ACHE, ACIN1,
ACKR3, ACKR4, ACKR5, ACLY, ACMSD, ACO1, ACO2, ACOT1, ACOT11, ACOT12, ACOT13, ACOT2, ACOT4, ACOT6, ACOT7, ACOT8, ACOT9, ACOX1, ACOX2, ACOX3, ACOXL, ACP1, ACP2, ACP3, ACP4,
ACP5, ACP6, ACR, ACRBP, ACRV1, ACSBG1, ACSBG2, ACSF2, ACSF3, ACSL1, ACSL3, ACSL4, ACSL5, ACSL6, ACSM1, ACSM3, ACSM4, ACSM5, ACSM6, ACSS1, ACSS2, ACSS3, ACTA1, ACTA2, ACTB,
ACTBL2, ACTC1, ACTG1, ACTG2, ACTL10, ACTL6A, ACTL6B, ACTL7A, ACTL7B, ACTL8, ACTMAP, ACTN1, ACTN2, ACTN3, ACTN4, ACTR10, ACTR1A, ACTR1B, ACTR2, ACTR3, ACTR3B, ACTR3C, ACTR5, ACTR6, ACTR8,
ACTRT1, ACTRT3, ACVR1, ACVR1B, ACVR1C, ACVR2A, ACVR2B, ACVRL1, ACY1, ACY3, ACYP1, ACYP2, ADA, ADA2, ADAD1, ADAD2, ADAM10, ADAM11, ADAM12, ADAM15, ADAM17, ADAM19, ADAM1A, ADAM2, ADAM20P1,
ADAM21, ADAM21P1, ADAM22, ADAM23, ADAM30, ADAM32, ADAM33, ADAM5, ADAM6, ADAM7, ADAM8, ADAM9, ADAMDEC1, ADAMTS1, ADAMTS10, ADAMTS12, ADAMTS13, ADAMTS14, ADAMTS15, ADAMTS16, ADAMTS17, ADAMTS18, ADAMTS19, ADAMTS2, ADAMTS20,
ADAMTS3, ADAMTS4, ADAMTS5, ADAMTS6, ADAMTS7, ADAMTS8, ADAMTS9, ADAMTS9-AS2, ADAMTSL1, ADAMTSL2, ADAMTSL3, ADAMTSL4, ADAMTSL5, ADAP1, ADAP2, ADAR, ADARB1, ADARB2, ADARB2-AS1, ADAT1, ADAT2, ADAT3, ADCK1, ADCK2, ADCK5,
ADCY1, ADCY10, ADCY2, ADCY3, ADCY4, ADCY5, ADCY6, ADCY8, ADCY9, ADCYAP1, ADCYAP1R1, ADD1, ADD2, ADD3, ADGB, ADGRA1, ADGRA2, ADGRA3, ADGRB1, ADGRB2, ADGRB3, ADGRD1, ADGRD2, ADGRE1, ADGRE2,
ADGRE3, ADGRE4P, ADGRE5, ADGRF1, ADGRF2P, ADGRF3, ADGRF4, ADGRF5, ADGRG1, ADGRG2, ADGRG3, ADGRG5, ADGRG6, ADGRG7, ADGRL1, ADGRL2, ADGRL3, ADGRL4, ADGRV1, ADH1B, ADH1C, ADH4, ADH5, ADH6, ADH7,
ADHFE1, ADI1, ADIG, ADIPOQ, ADIPOR1, ADIPOR2, ADIRF, ADISSP, ADK, ADM, ADM2, ADM5, ADNP, ADNP2, ADO, ADORA1, ADORA2A, ADORA2A-AS1, ADORA2B, ADORA3, ADPGK, ADPRH, ADPRHL1, ADPRM, ADPRS,
ADRA1A, ADRA1B, ADRA1D, ADRA2A, ADRA2B, ADRA2C, ADRB1, ADRB2, ADRB3, ADRM1, ADSL, ADSS1, ADSS2, ADTRP, AEBP1, AEBP2, AEN, AFAP1, AFAP1-AS1, AFAP1L1, AFAP1L2, AFF1, AFF2, AFF3, AFF4,
AFG1L, AFG3L1P, AFG3L2, AFMID, AFP, AFTPH, AGA, AGAP1, AGAP11, AGAP2, AGAP3, AGAP7P, AGBL2, AGBL3, AGBL4, AGBL5, AGFG1, AGFG2, AGGF1, AGK, AGL, AGMAT, AGO1, AGO2, AGO3,
AGO4, AGPAT1, AGPAT2, AGPAT3, AGPAT4, AGPAT5, AGPS, AGR2, AGR3, AGRN, AGRP, AGT, AGTPBP1, AGTR1, AGTR2, AGTRAP, AGXT2, AHCTF1, AHCY, AHCYL1, AHCYL2, AHDC1, AHI1, AHI1-DT, AHNAK,
AHNAK2, AHR, AHSA1, AHSA2P, AHSG, AHSP, AICDA, AIDA, AIF1L, AIFM1, AIFM2, AIFM3, AIG1, AIM2, AIMP1, AIMP2, AIP, AIPL1, AIRE, AIRIM, AJAP1, AJM1, AJUBA, AK1, AK2,
AK3, AK4, AK5, AK7, AK8, AK9, AKAIN1, AKAP1, AKAP10, AKAP11, AKAP12, AKAP13, AKAP14, AKAP17A, AKAP19, AKAP3, AKAP4, AKAP5, AKAP6, AKAP7, AKAP8, AKAP8L, AKAP9, AKIP1, AKIRIN1,
AKIRIN2, AKNA, AKNAD1, AKR1A1, AKR1B1, AKR1B10, AKR1B15, AKR1C1, AKR1C2, AKR1C3, AKR1C4, AKR1C8, AKR1D1, AKR1E2, AKR7A2, AKR7A3, AKR7L, AKT1, AKT1S1, AKT2, AKT3, AKTIP, ALAD, ALAS1, ALAS2,
ALB, ALCAM, ALDH16A1, ALDH18A1, ALDH1A1, ALDH1A2, ALDH1A3, ALDH1B1, ALDH1L1, ALDH1L2, ALDH2, ALDH3A1, ALDH3A2, ALDH3B1, ALDH3B2, ALDH4A1, ALDH5A1, ALDH6A1, ALDH7A1, ALDH8A1, ALDH9A1, ALDOA, ALDOB, ALDOC, ALG1,
ALG10, ALG10B, ALG11, ALG12, ALG13, ALG14, ALG1L1P, ALG1L2, ALG2, ALG3, ALG5, ALG6, ALG8, ALG9, ALK, ALKAL1, ALKAL2, ALKBH1, ALKBH2, ALKBH3, ALKBH4, ALKBH5, ALKBH6, ALKBH7, ALKBH8,
ALLC, ALMS1, ALMS1P1, ALOX12, ALOX12B, ALOX12P2, ALOX15, ALOX15B, ALOX15P1, ALOX5, ALOX5AP, ALOXE3, ALPG, ALPI, ALPK1, ALPK2, ALPK3, ALPL, ALPP, ALS2, ALS2CL, ALX1, ALX3, ALX4, ALYREF,
AMACR, AMBN, AMBP, AMBRA1, AMD1, AMDHD1, AMDHD2, AMELX, AMELY, AMER1, AMER2, AMER3, AMFR, AMH, AMHR2, AMIGO1, AMIGO2, AMIGO3, AMMECR1, AMMECR1L, AMN, AMN1, AMOT, AMOTL1, AMOTL2,
AMPD1, AMPD2, AMPD3, AMPH, AMT, AMTN, AMZ1, AMZ2, AMZ2P1, ANAPC1, ANAPC10, ANAPC11, ANAPC13, ANAPC15, ANAPC16, ANAPC2, ANAPC4, ANAPC5, ANAPC7, ANG, ANGEL1, ANGEL2, ANGPT1, ANGPT2, ANGPT4,
ANGPTL1, ANGPTL2, ANGPTL4, ANGPTL5, ANGPTL6, ANGPTL8, ANK1, ANK2, ANK3, ANKAR, ANKDD1A, ANKEF1, ANKFN1, ANKFY1, ANKH, ANKHD1, ANKHD1-EIF4EBP3, ANKIB1, ANKK1, ANKLE1, ANKLE2, ANKMY1, ANKMY2, ANKRA2, ANKRD1,
ANKRD10, ANKRD11, ANKRD12, ANKRD13A, ANKRD13B, ANKRD13C, ANKRD13C-DT, ANKRD13D, ANKRD16, ANKRD17, ANKRD18A, ANKRD18B, ANKRD18DP, ANKRD19P, ANKRD2, ANKRD20A2P, ANKRD20A3P, ANKRD20A4P, ANKRD20A5P, ANKRD20A8P, ANKRD22, ANKRD23, ANKRD24, ANKRD26, ANKRD26P1,
ANKRD26P3, ANKRD27, ANKRD28, ANKRD29, ANKRD30B, ANKRD30BL, ANKRD31, ANKRD33, ANKRD33B, ANKRD34A, ANKRD34B, ANKRD34C, ANKRD35, ANKRD36, ANKRD36BP2, ANKRD37, ANKRD39, ANKRD40, ANKRD40CL, ANKRD42, ANKRD44, ANKRD45, ANKRD46, ANKRD49, ANKRD50,
ANKRD52, ANKRD53, ANKRD54, ANKRD55, ANKRD6, ANKRD63, ANKRD65, ANKRD7, ANKRD9, ANKS1A, ANKS1B, ANKS3, ANKS4B, ANKS6, ANKUB1, ANKZF1, ANLN, ANO1, ANO10, ANO2, ANO3, ANO4, ANO5, ANO6, ANO7,
ANO8, ANO9, ANOS1, ANP32A, ANP32A-IT1, ANP32B, ANP32CP, ANP32D, ANP32E, ANPEP, ANTKMT, ANTXR1, ANTXR2, ANTXRL, ANXA1, ANXA11, ANXA13, ANXA2, ANXA2P1, ANXA2P2, ANXA2P3, ANXA2R, ANXA3, ANXA4, ANXA5,
ANXA6, ANXA7, ANXA9, AOAH, AOC2, AOC3, AOC4P, AOPEP, AOX1, AOX2P, AP1AR, AP1B1, AP1B1P1, AP1G1, AP1G2, AP1M1, AP1M2, AP1S1, AP1S2, AP1S3, AP2A1, AP2A2, AP2B1, AP2M1, AP2S1,
AP3B1, AP3B2, AP3D1, AP3M1, AP3M2, AP3S1, AP3S2, AP4B1, AP4E1, AP4M1, AP4S1, AP5M1, AP5S1, AP5Z1, APAF1, APBA1, APBA2, APBA3, APBB1, APBB1IP, APBB2, APBB3, APC, APC2, APCDD1,
APCDD1L, APCS, APEH, APEX1, APEX2, APH1A, APH1B, API5, APIP, APLF, APLN, APLNR, APLP1, APLP2, APMAP, APOA1, APOA2, APOA4, APOA5, APOB, APOBEC1, APOBEC2, APOBEC3A, APOBEC3B, APOBEC3D,
APOBEC3G, APOBEC3H, APOBEC4, APOBR, APOC1, APOC1P1, APOC2, APOC3, APOC4, APOC4-APOC2, APOD, APOE, APOF, APOH, APOL1, APOL2, APOL3, APOL4, APOL5, APOL6, APOLD1, APOM, APOO, APOOL, APP,
APPBP2, APPL1, APPL2, APRT, APTX, AQP1, AQP10, AQP11, AQP12B, AQP2, AQP3, AQP4, AQP4-AS1, AQP5, AQP6, AQP7, AQP8, AQP9, AQR, AR, ARAF, ARAP1, ARAP2, ARAP3, ARB2A,
ARB2BP, ARC, ARCN1, AREL1, ARF1, ARF3, ARF4, ARF5, ARF6, ARFGAP1, ARFGAP2, ARFGAP3, ARFGEF1, ARFGEF2, ARFGEF3, ARFIP1, ARFIP2, ARFRP1, ARG1, ARG2, ARGFX, ARGLU1, ARHGAP1, ARHGAP10, ARHGAP11B,
ARHGAP12, ARHGAP15, ARHGAP17, ARHGAP18, ARHGAP19, ARHGAP19-SLIT1, ARHGAP20, ARHGAP21, ARHGAP22, ARHGAP23, ARHGAP24, ARHGAP25, ARHGAP26, ARHGAP27, ARHGAP27P1, ARHGAP28, ARHGAP29, ARHGAP30, ARHGAP31, ARHGAP32, ARHGAP33, ARHGAP35, ARHGAP36, ARHGAP39, ARHGAP4,
ARHGAP40, ARHGAP42, ARHGAP44, ARHGAP45, ARHGAP5, ARHGAP5-AS1, ARHGAP6, ARHGAP8, ARHGAP9, ARHGDIA, ARHGDIB, ARHGDIG, ARHGEF1, ARHGEF10, ARHGEF10L, ARHGEF11, ARHGEF12, ARHGEF15, ARHGEF16, ARHGEF17, ARHGEF18, ARHGEF19, ARHGEF2, ARHGEF25, ARHGEF26,
ARHGEF26-AS1, ARHGEF28, ARHGEF3, ARHGEF33, ARHGEF37, ARHGEF38, ARHGEF39, ARHGEF4, ARHGEF40, ARHGEF6, ARHGEF7, ARHGEF9, ARID1A, ARID1B, ARID2, ARID3A, ARID3B, ARID3C, ARID4A, ARID4B, ARID5A, ARID5B, ARIH1, ARIH2, ARIH2OS,
ARK2N, ARL1, ARL10, ARL11, ARL13A, ARL14, ARL14EP, ARL15, ARL16, ARL2, ARL2-SNX15, ARL2BP, ARL3, ARL4A, ARL4C, ARL4D, ARL5A, ARL5B, ARL5C, ARL6, ARL6IP1, ARL6IP4, ARL6IP5, ARL6IP6, ARL8A,
ARL8B, ARL9, ARLN, ARMC1, ARMC10, ARMC12, ARMC2, ARMC3, ARMC5, ARMC6, ARMC7, ARMC8, ARMC9, ARMCX1, ARMCX2, ARMCX3, ARMCX4, ARMCX5, ARMCX5-GPRASP2, ARMH1, ARMH3, ARMH4, ARMS2, ARNT, ARNT2,
ARPC1A, ARPC1B, ARPC2, ARPC3, ARPC4, ARPC4-TTLL3, ARPC5, ARPC5L, ARPIN, ARPIN-AP3S2, ARPP19, ARPP21, ARR3, ARRB1, ARRB2, ARRDC1, ARRDC1-AS1, ARRDC2, ARRDC3, ARRDC4, ARRDC5, ARSA, ARSB, ARSD, ARSF,
ARSG, ARSI, ARSJ, ARSK, ARSL, ART1, ART3, ART4, ART5, ARTN, ARV1, ARVCF, ARX, AS3MT, ASAH1, ASAH2, ASAH2B, ASAP1, ASAP1-IT1, ASAP2, ASAP3, ASB1, ASB10, ASB11, ASB12,
ASB13, ASB14, ASB15, ASB16, ASB16-AS1, ASB17, ASB18, ASB2, ASB3, ASB4, ASB5, ASB6, ASB7, ASB8, ASB9, ASB9P1, ASCC1, ASCC2, ASCC3, ASCL1, ASCL2, ASCL3, ASCL4, ASF1A, ASF1B,
ASGR1, ASGR2, ASH1L, ASH2L, ASIC1, ASIC2, ASIC3, ASIC4, ASIC5, ASL, ASMT, ASMTL-AS1, ASNS, ASNSD1, ASPA, ASPDH, ASPG, ASPH, ASPHD1, ASPHD2, ASPM, ASPN, ASPRV1, ASPSCR1, ASRGL1,
ASS1, ASTE1, ASTL, ASTN1, ASTN2, ASXL1, ASXL2, ASXL3, ASZ1, ATAD1, ATAD2, ATAD2B, ATAD3A, ATAD3B, ATAD3C, ATAD5, ATCAY, ATE1, ATF1, ATF2, ATF3, ATF4, ATF5, ATF6, ATF6B,
ATF7, ATF7IP, ATF7IP2, ATG10, ATG101, ATG12, ATG13, ATG14, ATG16L1, ATG16L2, ATG2A, ATG2B, ATG3, ATG4A, ATG4B, ATG4C, ATG4D, ATG5, ATG7, ATG9A, ATG9B, ATIC, ATL1, ATL2, ATL3,
ATM, ATMIN, ATN1, ATOH1, ATOH7, ATOH8, ATOSA, ATOSB, ATOX1, ATP10A, ATP10D, ATP11A, ATP11AUN, ATP11B, ATP11C, ATP12A, ATP13A1, ATP13A2, ATP13A4, ATP13A5, ATP1A1, ATP1A1-AS1, ATP1A2, ATP1A3, ATP1B1,
ATP1B2, ATP1B3, ATP1B4, ATP2A1, ATP2A2, ATP2A3, ATP2B1, ATP2B2, ATP2B3, ATP2B4, ATP2C1, ATP2C2, ATP4A, ATP4B, ATP5F1A, ATP5F1B, ATP5F1C, ATP5F1E, ATP5F1EP2, ATP5IF1, ATP5MC1, ATP5MC2, ATP5MC3, ATP5ME, ATP5MF,
ATP5MF-PTCD1, ATP5MG, ATP5MJ, ATP5PB, ATP5PD, ATP5PF, ATP5PO, ATP6AP1, ATP6AP1L, ATP6AP2, ATP6V0A1, ATP6V0A2, ATP6V0A4, ATP6V0B, ATP6V0C, ATP6V0CP3, ATP6V0D1, ATP6V0D2, ATP6V0E1, ATP6V0E2, ATP6V1A, ATP6V1B1, ATP6V1B2, ATP6V1C1, ATP6V1C2,
ATP6V1D, ATP6V1E1, ATP6V1E2, ATP6V1F, ATP6V1G1, ATP6V1G2, ATP6V1G3, ATP6V1H, ATP7A, ATP7B, ATP8A1, ATP8A2, ATP8B1, ATP8B2, ATP8B3, ATP8B4, ATP8B5P, ATP9A, ATP9B, ATPAF1, ATPAF2, ATPSCKMT, ATR, ATRAID, ATRIP,
ATRN, ATRNL1, ATRX, ATXN1, ATXN10, ATXN1L, ATXN2, ATXN2L, ATXN3, ATXN3L, ATXN7, ATXN7L1, ATXN7L2, ATXN7L3, ATXN7L3B, ATXN8OS, AUH, AUNIP, AUP1, AURKA, AURKAIP1, AURKAP1, AURKB, AURKC, AUTS2,
AVEN, AVIL, AVL9, AVP, AVPI1, AVPR1A, AVPR1B, AVPR2, AWAT1, AWAT2, AXDND1, AXIN1, AXIN2, AXL, AZGP1, AZGP1P1, AZI2, AZIN1, AZIN2, AZU1, B2M, B3GALNT1, B3GALNT2, B3GALT1, B3GALT2,
B3GALT4, B3GALT5, B3GALT5-AS1, B3GALT6, B3GAT1, B3GAT2, B3GAT3, B3GLCT, B3GNT1, B3GNT2, B3GNT3, B3GNT4, B3GNT5, B3GNT6, B3GNT7, B3GNT8, B3GNT9, B4GALNT1, B4GALNT2, B4GALNT3, B4GALNT4, B4GALT1, B4GALT2, B4GALT3, B4GALT4,
B4GALT5, B4GALT6, B4GALT7, B9D1, B9D2, BAALC, BAALC-AS2, BABAM1, BABAM2, BACC1, BACE1, BACE2, BACH1, BACH2, BAD, BAG1, BAG2, BAG3, BAG4, BAG5, BAGE, BAGE2, BAGE3, BAGE4, BAGE5,
BAHCC1, BAHD1, BAIAP2, BAIAP2L1, BAIAP2L2, BAIAP3, BAK1, BAMBI, BANF1, BANF2, BANK1, BANP, BAP1, BARD1, BARHL1, BARHL2, BARX1, BARX2, BASP1, BASP1-AS1, BATF, BATF2, BATF3, BAX, BAZ1A,
BAZ1B, BAZ2A, BAZ2B, BBC3, BBIP1, BBLN, BBOF1, BBOX1, BBS1, BBS10, BBS12, BBS2, BBS4, BBS5, BBS7, BBS9, BBX, BCAM, BCAN, BCAP29, BCAP31, BCAR1, BCAR3, BCAS1, BCAS2,
BCAS3, BCAS4, BCAT1, BCAT2, BCCIP, BCDIN3D, BCHE, BCKDHA, BCKDHB, BCKDK, BCL10, BCL11A, BCL11B, BCL2, BCL2A1, BCL2L1, BCL2L10, BCL2L11, BCL2L12, BCL2L13, BCL2L14, BCL2L15, BCL2L2, BCL2L2-PABPN1, BCL3,
BCL6, BCL6B, BCL7A, BCL7B, BCL7C, BCL9, BCL9L, BCLAF1, BCLAF3, BCO1, BCO2, BCOR, BCORP1, BCR, BCRP2, BCRP3, BCS1L, BDH1, BDH2, BDKRB1, BDKRB2, BDNF, BDNF-AS, BDP1, BEAN1,
BECN1, BEGAIN, BEND3, BEND4, BEND5, BEND6, BEND7, BEST1, BEST2, BEST3, BEST4, BET1, BET1L, BEX1, BEX2, BEX4, BEX5, BFAR, BFSP1, BFSP2, BGLAP, BGN, BHLHA15, BHLHA9, BHLHE22,
BHLHE23, BHLHE40, BHLHE41, BHMT, BHMT2, BICC1, BICD1, BICD2, BICDL1, BICDL2, BICDL3P, BICRA, BICRAL, BID, BIK, BIN1, BIN2, BIN3, BIRC2, BIRC3, BIRC5, BIRC6, BIRC7, BIRC8, BIVM,
BKGD, BLCAP, BLID, BLK, BLM, BLMH, BLNK, BLOC1S1, BLOC1S1-RDH5, BLOC1S2, BLOC1S3, BLOC1S4, BLOC1S5, BLOC1S5-TXNDC5, BLOC1S6, BLTP2, BLVRA, BLVRB, BLZF1, BMAL1, BMAL2, BMERB1, BMF, BMI1, BMP1,
BMP10, BMP15, BMP2, BMP2K, BMP3, BMP4, BMP5, BMP6, BMP7, BMP8A, BMP8B, BMPER, BMPR1A, BMPR1B, BMPR2, BMS1, BMS1P4, BMX, BNC1, BNC2, BNIP1, BNIP2, BNIP3, BNIP3L, BNIP5,
BNIPL, BOC, BOD1, BOD1L1, BOK, BOK-AS1, BOLA1, BOLA3, BOLA3-DT, BOLL, BOP1, BORA, BORCS5, BORCS6, BORCS7, BORCS7-ASMT, BORCS8, BORCS8-MEF2B, BPESC1, BPGM, BPHL, BPI, BPIFA1, BPIFA2, BPIFA3,
BPIFA4P, BPIFB1, BPIFB2, BPIFB4, BPIFB6, BPIFC, BPNT1, BPNT2, BPTF, BRAF, BRAP, BRAT1, BRCA1, BRCA2, BRCC3, BRD1, BRD10, BRD3, BRD3OS, BRD4, BRD7, BRD7P3, BRD8, BRD9, BRDT,
BRF1, BRF2, BRI3, BRI3BP, BRICD5, BRINP1, BRINP2, BRINP3, BRIP1, BRIX1, BRK1, BRME1, BRMS1, BRMS1L, BROX, BRPF1, BRPF3, BRS3, BRSK1, BRSK2, BRWD1, BRWD1-AS1, BRWD3, BSCL2, BSDC1,
BSG, BSN, BSN-DT, BSND, BSPH1, BSPRY, BST1, BST2, BSX, BTAF1, BTBD1, BTBD10, BTBD16, BTBD17, BTBD18, BTBD19, BTBD3, BTBD6, BTBD7, BTBD8, BTBD9, BTC, BTD, BTF3, BTF3L4,
BTG1, BTG2, BTG3, BTG4, BTK, BTLA, BTN1A1, BTN2A1, BTN2A2, BTN2A3P, BTN3A1, BTN3A2, BTN3A3, BTNL3, BTNL8, BTNL9, BTRC, BUB1, BUB1B, BUB3, BUD13, BUD31, BYSL, BZW1, BZW2,
C10orf105, C10orf120, C10orf53, C10orf55, C10orf67, C10orf71, C10orf88, C10orf90, C10orf95, C11orf16, C11orf24, C11orf40, C11orf42, C11ORF48, C11orf52, C11orf58, C11orf65, C11orf68, C11orf71, C11orf86, C11orf87, C11orf91, C11orf96, C12orf42, C12orf43,
C12orf56, C12orf57, C12orf60, C12orf71, C12orf75, C12orf76, C14orf119, C14orf132, C14orf180, C14orf39, C14orf93, C15orf32, C15orf40, C15orf61, C15orf62, C16orf46, C16orf54, C16orf78, C16orf82, C16orf86, C16orf89, C16orf90, C16orf95, C16orf96, C17orf100,
C17orf107, C17orf58, C17orf67, C17orf75, C18ORF21, C18orf32, C18orf54, C19orf12, C19orf25, C19orf33, C19orf38, C19orf44, C19orf47, C19orf48P, C19orf53, C19orf73, C19orf81, C1D, C1GALT1, C1GALT1C1, C1orf105, C1orf115, C1orf116, C1orf122, C1orf159,
C1orf162, C1orf174, C1orf198, C1orf21, C1orf210, C1orf216, C1orf220, C1orf226, C1orf35, C1orf50, C1orf52, C1orf53, C1orf54, C1orf56, C1orf74, C1orf87, C1orf94, C1QA, C1QB, C1QBP, C1QC, C1QL1, C1QL2, C1QL3, C1QL4,
C1QTNF1, C1QTNF12, C1QTNF2, C1QTNF3, C1QTNF4, C1QTNF5, C1QTNF6, C1QTNF7, C1QTNF8, C1QTNF9, C1R, C1RL, C1RL-AS1, C1S, C20orf141, C20orf144, C20orf202, C20orf203, C20orf204, C20orf96, C21orf58, C21orf91, C21orf91-OT1, C22orf15, C22orf23,
C22orf31, C22orf39, C22orf42, C22orf46P, C2CD2, C2CD2L, C2CD3, C2CD4A, C2CD4B, C2CD4C, C2CD4D, C2CD5, C2orf15, C2orf42, C2orf66, C2orf68, C2orf69, C2orf72, C2orf76, C2orf78, C2orf80, C2orf81, C3, C3AR1, C3orf18,
C3orf22, C3orf36, C3orf38, C3orf49, C3orf52, C3orf62, C3orf70, C3orf80, C3P1, C4BPA, C4BPB, C4orf17, C4orf33, C4orf36, C4orf46, C4orf51, C5, C5AR1, C5AR2, C5orf15, C5orf22, C5orf24, C5orf34, C5orf46, C5orf52,
C5orf63, C6, C6orf118, C6orf120, C6orf132, C6orf141, C6orf52, C6orf58, C6orf62, C6orf89, C7, C7orf25, C7orf33, C7orf57, C8A, C8B, C8G, C8orf33, C8orf34, C8orf44, C8orf44-SGK3, C8orf48, C8orf58, C8orf74, C8orf76,
C8orf82, C9, C9orf152, C9orf153, C9orf163, C9orf40, C9orf43, C9orf50, C9orf72, C9orf78, C9orf85, CA1, CA10, CA11, CA12, CA13, CA14, CA2, CA3, CA4, CA5A, CA5B, CA5BP1, CA6, CA7,
CA8, CA9, CAAP1, CAB39, CAB39L, CABCOCO1, CABIN1, CABLES1, CABLES2, CABP1, CABP4, CABP5, CABP7, CABS1, CABYR, CACFD1, CACHD1, CACNA1A, CACNA1B, CACNA1C, CACNA1D, CACNA1E, CACNA1F, CACNA1G, CACNA1H,
CACNA1I, CACNA1S, CACNA2D1, CACNA2D2, CACNA2D3, CACNA2D4, CACNB1, CACNB2, CACNB3, CACNB4, CACNG1, CACNG2, CACNG3, CACNG4, CACNG5, CACNG6, CACNG7, CACNG8, CACTIN, CACTIN-AS1, CACUL1, CACYBP, CAD, CADM1, CADM2,
CADM3, CADM4, CADPS, CADPS2, CAGE1, CAHM, CALB1, CALB2, CALCA, CALCB, CALCOCO1, CALCOCO2, CALCR, CALCRL, CALD1, CALHM2, CALHM3, CALHM4, CALHM5, CALHM6, CALM1, CALM2, CALM3, CALML3, CALML4,
CALML5, CALML6, CALN1, CALR, CALR3, CALU, CALY, CAMK1, CAMK1D, CAMK1G, CAMK2A, CAMK2B, CAMK2D, CAMK2G, CAMK2N1, CAMK2N2, CAMK4, CAMKK1, CAMKK2, CAMKMT, CAMKV, CAMLG, CAMP, CAMSAP1, CAMSAP2,
CAMSAP3, CAMTA1, CAMTA2, CAND1, CAND2, CANT1, CANX, CAP1, CAP2, CAPG, CAPN1, CAPN10, CAPN11, CAPN12, CAPN13, CAPN14, CAPN15, CAPN2, CAPN3, CAPN5, CAPN6, CAPN7, CAPN8, CAPN9, CAPNS1,
CAPNS2, CAPRIN1, CAPRIN2, CAPS2, CAPSL, CAPZA1, CAPZA2, CAPZA3, CAPZB, CARD10, CARD11, CARD14, CARD16, CARD18, CARD19, CARD6, CARD8, CARD8-AS1, CARD9, CARF, CARHSP1, CARINH, CARM1, CARMIL1, CARMIL3,
CARMN, CARNMT1, CARNS1, CARS1, CARS2, CARTPT, CASC15, CASC2, CASC3, CASD1, CASK, CASKIN1, CASKIN2, CASP10, CASP12, CASP14, CASP2, CASP3, CASP4, CASP5, CASP6, CASP7, CASP8, CASP8AP2, CASP9,
CASQ1, CASQ2, CASR, CASS4, CAST, CASTOR1, CASTOR3P, CASZ1, CAT, CATIP, CATSPER1, CATSPER2P1, CATSPER4, CATSPERB, CATSPERD, CATSPERE, CATSPERG, CATSPERT, CAV1, CAV2, CAV3, CBARP, CBFA2T2, CBFA2T3, CBFB,
CBL, CBLB, CBLC, CBLIF, CBLL1, CBLN1, CBLN2, CBLN3, CBLN4, CBR1, CBR3, CBR4, CBS, CBX1, CBX2, CBX3, CBX3P2, CBX4, CBX5, CBX6, CBX7, CBX8, CBY1, CBY3, CC2D1A,
CC2D1B, CC2D2A, CC2D2B, CCAR1, CCAR2, CCBE1, CCDC102A, CCDC102B, CCDC106, CCDC107, CCDC110, CCDC112, CCDC116, CCDC117, CCDC12, CCDC120, CCDC121, CCDC122, CCDC124, CCDC126, CCDC127, CCDC13, CCDC134, CCDC136, CCDC137,
CCDC138, CCDC14, CCDC140, CCDC141, CCDC142, CCDC144BP, CCDC148, CCDC149, CCDC15, CCDC150, CCDC152, CCDC157, CCDC158, CCDC159, CCDC160, CCDC162P, CCDC163, CCDC166, CCDC167, CCDC169, CCDC169-SOHLH2, CCDC17, CCDC170, CCDC171, CCDC172,
CCDC174, CCDC175, CCDC177, CCDC178, CCDC18, CCDC180, CCDC181, CCDC183, CCDC184, CCDC185, CCDC186, CCDC191, CCDC196, CCDC197, CCDC198, CCDC22, CCDC24, CCDC25, CCDC27, CCDC28A, CCDC28B, CCDC3, CCDC30, CCDC32, CCDC33,
CCDC34, CCDC38, CCDC39, CCDC40, CCDC42, CCDC43, CCDC47, CCDC50, CCDC51, CCDC54, CCDC57, CCDC59, CCDC6, CCDC60, CCDC61, CCDC62, CCDC63, CCDC66, CCDC68, CCDC69, CCDC7, CCDC70, CCDC71, CCDC71L, CCDC73,
CCDC74A, CCDC74B, CCDC77, CCDC78, CCDC8, CCDC80, CCDC81, CCDC82, CCDC83, CCDC85A, CCDC85B, CCDC85C, CCDC86, CCDC87, CCDC88A, CCDC88B, CCDC88C, CCDC89, CCDC9, CCDC90B, CCDC91, CCDC92, CCDC93, CCDC97, CCDC9B,
CCER1, CCIN, CCK, CCKAR, CCKBR, CCL1, CCL11, CCL13, CCL14, CCL15, CCL16, CCL17, CCL18, CCL19, CCL2, CCL20, CCL21, CCL22, CCL23, CCL24, CCL25, CCL26, CCL27, CCL28, CCL3,
CCL4, CCL5, CCL7, CCM2, CCM2L, CCN1, CCN2, CCNA1, CCNA2, CCNB1, CCNB1IP1, CCNB2, CCNB3, CCNC, CCND1, CCND2, CCND3, CCNDBP1, CCNE1, CCNE2, CCNF, CCNG1, CCNG2, CCNH, CCNI,
CCNI2, CCNJ, CCNJL, CCNK, CCNL1, CCNL2, CCNO, CCNP, CCNQ, CCNQP1, CCNT1, CCNT2, CCNY, CCNYL1, CCP110, CCPG1, CCR1, CCR10, CCR2, CCR3, CCR4, CCR5, CCR6, CCR7, CCR8,
CCR9, CCRL2, CCS, CCSAP, CCSER1, CCSER2, CCT2, CCT3, CCT4, CCT5, CCT6A, CCT6A2P, CCT6A3P, CCT6B, CCT7, CCT8, CD109, CD14, CD151, CD160, CD163, CD163L1, CD164, CD164L2, CD177,
CD180, CD19, CD1A, CD1B, CD1C, CD1D, CD1E, CD2, CD200, CD200R1, CD200R1L, CD207, CD209, CD22, CD226, CD24, CD244, CD247, CD248, CD27, CD274, CD276, CD28, CD2AP, CD2BP2,
CD300A, CD300C, CD300E, CD300LB, CD300LD, CD300LD-AS1, CD300LF, CD300LG, CD302, CD320, CD33, CD34, CD36, CD37, CD38, CD3D, CD3E, CD3G, CD4, CD40, CD40LG, CD44, CD46, CD47, CD48,
CD52, CD53, CD55, CD58, CD59, CD5L, CD6, CD63, CD68, CD69, CD7, CD70, CD72, CD74, CD79A, CD79B, CD80, CD81, CD82, CD83, CD84, CD86, CD8A, CD8B, CD9,
CD96, CD99L2, CD99P1, CDA, CDADC1, CDAN1, CDC123, CDC14A, CDC14B, CDC16, CDC20, CDC20B, CDC23, CDC25A, CDC25B, CDC25C, CDC26, CDC27, CDC34, CDC37, CDC37L1, CDC40, CDC42, CDC42BPA, CDC42BPB,
CDC42BPG, CDC42EP1, CDC42EP2, CDC42EP3, CDC42EP4, CDC42EP5, CDC42SE1, CDC42SE2, CDC45, CDC5L, CDC6, CDC7, CDC73, CDCA2, CDCA3, CDCA4, CDCA5, CDCA7, CDCA7L, CDCA8, CDCP1, CDCP2, CDH1, CDH10, CDH11,
CDH12, CDH13, CDH15, CDH16, CDH17, CDH18, CDH19, CDH2, CDH20, CDH22, CDH23, CDH24, CDH3, CDH4, CDH5, CDH6, CDH7, CDH8, CDHR1, CDHR2, CDHR3, CDHR4, CDHR5, CDIN1, CDIP1,
CDIPT, CDK1, CDK10, CDK12, CDK13, CDK14, CDK15, CDK16, CDK17, CDK18, CDK19, CDK2, CDK20, CDK2AP1, CDK2AP2, CDK3, CDK4, CDK5, CDK5R1, CDK5R2, CDK5RAP1, CDK5RAP2, CDK5RAP3, CDK6, CDK7,
CDK8, CDK9, CDKAL1, CDKL1, CDKL2, CDKL3, CDKL4, CDKL5, CDKN1A, CDKN1B, CDKN1C, CDKN2A, CDKN2A-AS1, CDKN2AIP, CDKN2B, CDKN2B-AS1, CDKN2C, CDKN2D, CDKN3, CDNF, CDO1, CDON, CDPF1, CDR1, CDR2,
CDR2L, CDRT15P3, CDRT4, CDRT7, CDS1, CDS2, CDT1, CDV3, CDX1, CDX2, CDX4, CDYL, CDYL2, CEACAM1, CEACAM16, CEACAM18, CEACAM19, CEACAM20, CEACAM21, CEACAM3, CEACAM4, CEACAM5, CEACAM6, CEACAM7, CEACAM8,
CEBPA, CEBPB, CEBPD, CEBPE, CEBPG, CEBPZ, CECR2, CECR3, CECR7, CEL, CELA1, CELA2A, CELA2B, CELA3A, CELA3B, CELF1, CELF2, CELF3, CELF4, CELF5, CELF6, CELSR1, CELSR2, CELSR3, CEMIP,
CEMP1, CENATAC, CEND1, CENPA, CENPB, CENPBD1P, CENPC, CENPE, CENPF, CENPH, CENPI, CENPK, CENPL, CENPM, CENPN, CENPO, CENPP, CENPQ, CENPS, CENPS-CORT, CENPT, CENPU, CENPV, CENPW, CEP104,
CEP112, CEP120, CEP126, CEP128, CEP131, CEP135, CEP15, CEP152, CEP162, CEP164, CEP170, CEP170B, CEP19, CEP192, CEP20, CEP250, CEP290, CEP295, CEP350, CEP41, CEP43, CEP44, CEP55, CEP57, CEP57L1,
CEP63, CEP68, CEP70, CEP72, CEP76, CEP78, CEP83, CEP85, CEP85L, CEP95, CEP97, CEPT1, CER1, CERCAM, CERK, CERKL, CERS1, CERS2, CERS3, CERS4, CERS5, CERS6, CERT1, CES1, CES1P1,
CES1P2, CES2, CES3, CES4A, CES5A, CES5AP1, CETN1, CETN2, CETN3, CETN4P, CETP, CFAP100, CFAP107, CFAP119, CFAP126, CFAP141, CFAP144, CFAP144P1, CFAP157, CFAP161, CFAP184, CFAP20, CFAP206, CFAP20DC, CFAP210,
CFAP221, CFAP263, CFAP276, CFAP298, CFAP299, CFAP300, CFAP36, CFAP410, CFAP418, CFAP43, CFAP44, CFAP45, CFAP46, CFAP47, CFAP52, CFAP53, CFAP57, CFAP58, CFAP61, CFAP65, CFAP68, CFAP69, CFAP70, CFAP73, CFAP74,
CFAP77, CFAP90, CFAP91, CFAP92, CFAP95, CFAP97, CFAP97D1, CFC1, CFC1B, CFD, CFDP1, CFH, CFHR3, CFHR4, CFI, CFL1, CFL1P1, CFL2, CFLAR, CFLAR-AS1, CFP, CFTR, CGA, CGAS, CGB1

Gene list: EZH2
enhancer of zeste 2 polycomb repressive complex 2 subunit. This gene encodes a member of the Polycomb-group (PcG) family. PcG family members form multimeric protein complexes, which are involved in maintaining the transcriptional repressive state of genes over successive cell generations. This protein associates with the embryonic ectoderm development protein, the VAV1 oncoprotein, and the X-linked nuclear protein. This protein may play a role in the hematopoietic and central nervous systems. Multiple alternatively splcied transcript variants encoding distinct isoforms have been identified for this gene. [provided by RefSeq, Feb 2011] (NCBI Entrez Gene Database, 2146)
Link: http://www.ncbi.nlm.nih.gov/gene/2146
